# MHC class I protein binding

Organism: Canis lupus familiaris
Source: Gene Ontology annotations
Aspect: molecular function
Evidence codes: IEA electronic annotation

Binding to a major histocompatibility complex class I molecule; a set of molecules displayed on cell surfaces that are responsible for lymphocyte recognition and antigen presentation.

Genes annotated directly: enables, IEA (7):
- CD244 (CD244 molecule)
- CD8B (CD8 subunit beta)
- KLRK1 (killer cell lectin like receptor K1)
- LOC100686271 (paired immunoglobulin-like type 2 receptor alpha)
- MFSD6 (major facilitator superfamily domain containing 6)
- PILRA (paired immunoglobin like type 2 receptor alpha)
- VCP (valosin containing protein)

Identifier: GO:0042288
Synonyms: major histocompatibility complex class I binding
Parent terms: is a MHC protein binding
